# negative regulation of amyloid-beta clearance (GO:1900222)

Organism: Homo sapiens
Source: miEAA, GO Annotations mature

microRNAs (2):
- hsa-miR-34a-5p
- hsa-miR-1908-5p
